Organism: Rattus norvegicus
Source: Rat Genome Database disease ontology annotations
Evidence codes: ISO sequence orthology

Genes annotated directly (1):
- Ttc29 (tetratricopeptide repeat domain 29): ISO from OMIM; ISO from ClinVar PMID:25741868

Disease: spermatogenic failure 42
A spermatogenic failure characterized by multiple morphologic abnormalities of the flagella resulting in severly impaired sperm progressive motility and infertility that has material basis in homozygous or compound heterozygous mutation in the TTC29 gene on chromosome 4q31.22.
Identifier: DOID:0111923
Synonyms: SPGF42
Parent terms: is a autosomal recessive disease; is a spermatogenic failure
